phosphatidylethanolamine binding
Homo sapiens, Harmonizome dataset GO Molecular Function Annotations 2025

Interacting selectively and non-covalently with phosphatidylethanolamine, any of a class of glycerophospholipids in which a phosphatidyl group is esterified to the hydroxyl group of ethanolamine. (Gene Ontology, GO_0008429)

Link: http://amigo.geneontology.org/amigo/term/GO:0008429
Set type: molecular function
Association: gene-molecular function associations from curated gene annotations
Measurement: association by literature curation

Genes (15):
- TREM2 (triggering receptor expressed on myeloid cells 2)
- MAP1LC3B2 (microtubule associated protein 1 light chain 3 beta 2)
- MAP1LC3B (microtubule associated protein 1 light chain 3 beta)
- ESYT2 (extended synaptotagmin 2)
- PEBP1 (phosphatidylethanolamine binding protein 1)
- ESYT3 (extended synaptotagmin 3)
- NF1 (neurofibromin 1)
- CD300A (CD300a molecule)
- MAP1LC3A (microtubule associated protein 1 light chain 3 alpha)
- PLTP (phospholipid transfer protein)
- MAP1LC3C (microtubule associated protein 1 light chain 3 gamma)
- GABARAPL2 (GABA type A receptor associated protein like 2)
- GABARAPL1 (GABA type A receptor associated protein like 1)
- GABARAP (GABA type A receptor-associated protein)
- ESYT1 (extended synaptotagmin 1)
